# combined immunodeficiency and megaloblastic anemia with or without hyperhomocysteinemia

Organism: Rattus norvegicus
Source: Rat Genome Database disease ontology annotations
Evidence codes: ISO sequence orthology

A vitamin metabolic disorder characterized by combined immunodeficiency, megaloblastic anemia, and variable additional phenotypes including hyperhomocysteinemia, hemolytic uremic syndrome, macrocytosis, epilepsy, hearing loss, retinopathy, mildly impaired intellectual development, lymphopenia involving all subsets, and low T-cell receptor excision circles that has material basis in compound heterozygous mutation in the MTHFD1 gene on chromosome 14q23.

Genes annotated directly (1):
- Mthfd1 (methylenetetrahydrofolate dehydrogenase, cyclohydrolase and formyltetrahydrofolate synthetase 1): ISO from OMIM; ISO from ClinVar PMID:16199547

Identifier: DOID:0070742
Synonyms: CIMAH; methylenetetrahydrofolate dehydrogenase 1 deficiency; MTHFD1 deficiency
Parent terms: is a vitamin metabolic disorder; is a autosomal recessive disease; is a combined immunodeficiency; is a megaloblastic anemia
